EZH2 (Homo sapiens): relations recorded in MSigDB transcription factor motif sets

EZH2 has its expression controlled by E2F1 [PMID 14532106]; E2F4; LEF1; MYOD1; NKX2-1; RB1; SP1; TCF3; TFDP1 [PMID 14532106]; TFDP2 [PMID 14532106].